Structure: ABplaapapa
Species: Caenorhabditis elegans
Database: WormBase anatomy annotations
Description: embryonic cell
Identifier: WBbt:0006120
Parent terms: is a embryonic cell

Genes expressed here (5):
- unc-130 (Forkhead box protein unc-130): WBPaper00040986; WBPaper00004379 | enriched, WBPaper00061340
- ten-1 (EGF-like domain-containing protein;Teneurin-1;Tox-GHH domain-containing protein): WBPaper00025239
- hcp-3 (Histone H3-like centromeric protein hcp-3): uncertain, WBPaper00005281
- elt-6 (Transcription factor elt-6): WBPaper00040986; WBPaper00004833
- egl-18 (Putative transcription factor egl-18): WBPaper00004833

Genes expressed here: WBPaper00040986 (7):
C25D7.10, ceh-41, ceh-43, die-1, fkh-4, lin-26, zip-8

Genes expressed here: enriched, WBPaper00061340 (298):
his-24, T22B7.4, T26A8.3, fbxb-77, fbxb-65, T28B8.1, erh-2, citk-1, cnnm-1, T18D3.5, trpa-1, Y44E3A.1, pcmd-1, fmi-1, alr-1, mob-3, igcm-1, hda-2, C06E1.1, mom-4, knl-2, cav-1, che-13, inx-3, mtx-1,
del-2, fbxc-51, F22E5.7, bra-1, fat-4, fbxb-100, C43D7.8, phf-30, oma-1, mks-6, mus-81, ZK643.2, htz-1, cfp-1, fbxc-29, eor-1, T27F6.10, mfap-1, srh-200, tag-342, osm-5, fbxb-69, set-3, skr-21, kbp-2,
jbts-14, fbxb-8, ced-10, hmg-1.2, sap-49, daf-10, fbxb-45, K01A6.5, Y17G9B.11, T27F6.1, ccep-135, ced-11, spe-43, sdz-14, M04F3.5, ins-3, fbxb-10, swsn-2.2, gem-4, bed-1, T06A10.107, hpl-2, R01H2.8, best-20, epg-7,
Y45G5AM.5, tmem-138, T22D1.5, brd-1, ctf-18, T04D1.2, C40A11.4, che-10, tbb-4, C17E4.19, W10D9.1, osm-6, sft-1, EEED8.15, nphp-4, hmg-1.1, Y18H1A.2, crb-1, mis-12, adt-1, mat-3, duxl-1, ceh-44, snrp-40.1, arrd-1,
C27B7.2, W04A8.3, C17H11.2, chmp-7, str-81, spr-2, R04A9.9, met-1, Y51H7C.15, R13A5.11, fbxb-88, T16A1.10, bath-38, W04A8.1, gphr-2, sto-1, F52B5.7, erg-28, cyn-13, gcs-1, AH9.3, lin-28, rnr-2, F22E5.20, ZK1127.3,
dgn-1, zig-4, C40A11.2, nssp-1, igcm-4, fbxb-78, lin-11, sas-5, ins-2, Y106G6H.16, hst-3.2, F47E1.4, hil-3, hrpa-1, F56A8.4, Y41D4A.3, clec-12, tag-4, ceh-58, nrfl-1, aipr-1, tctn-1, cpn-1, T27A1.2, mix-1,
Y45G5AM.7, gfl-1, egl-44, F40G9.6, T04H1.5, cdk-1, ccep-290, F28H1.1, Y46G5A.8, F15A4.2, ncbp-2, C24H12.1, fbxb-102, mom-5, sld-5, atz-1, C46C11.4, kle-2, del-4, bbs-9, ugt-50, fbxb-37, cest-29, C24H12.2, daf-19,
sys-1, Y94H6A.3, T09A12.1, C36B1.14, C17E4.1, K04F10.2, tcl-2, unc-75, wdr-83, tag-52, C04A11.2, C17E4.20, unc-119, fbxb-18, rsa-1, drsh-1, Y75B8A.18, fbxb-67, inx-2, fbxa-103, C40A11.6, supr-1, ver-3, tmem-231, R07E5.17,
ces-1, dnc-5, ceh-37, skr-20, Y95D11A.3, F59B10.2, daf-7, sgo-1, swsn-4, hlh-14, C39D10.5, C03C10.5, C08F1.6, phf-10, swsn-9, lron-11, T24C4.2, unc-33, ttx-1, Y71F9AL.7, F42G2.2, fbxb-70, Y47G6A.31, wrm-1, R08B4.3,
npp-26, snr-1, tba-1, trpp-11, enee-1, fbxb-66, lelo-3, ift-20, ral-1, fsn-1, K04G2.10, cnt-2, F56A8.5, F48E3.9, fbxc-53, skr-19, fbxb-1, sdz-5, hmg-11, Y50D4A.1, Y27F2A.8, hlh-3, smgl-2, cey-4, smu-1,
Y17G9B.2, jmjd-3.2, asp-4, Y37E3.30, C03C10.2, F37B12.3, M01D1.12, C17E4.2, tmem-17, C08F1.10, snr-3, ilys-1, hil-2, C06E7.4, Y45G5AM.4, rsa-2, nop-1, npp-4, fbxc-19, unk-1, fbxb-19, ztf-11, M163.8, T02E9.5, R04A9.7,
nphp-1, npp-16, cya-1, lem-3, famh-161, nssp-81, fbxb-115, gcna-1, arp-6, dyf-2, gst-25, F48E3.6, K02B12.2, smu-2, C09G4.4, vab-2, C34F6.5, R04E5.9, T01B10.5, fbxc-20, M57.2, cpf-1, Y71F9AL.6
